Organism: Xenopus laevis
Source: Alliance of Genome Resources disease annotations
Evidence codes: IEA electronic annotation

Associated genes (6):
- clpx.L (caseinolytic mitochondrial matrix peptidase chaperone subunit X L homeolog): implicated via orthology, IEA based on CLPX (Hsa)
- fech.S (ferrochelatase S homeolog): implicated via orthology, IEA based on FECH (Hsa)
- alas2.L (5'-aminolevulinate synthase 2 L homeolog): implicated via orthology, IEA based on ALAS2 (Hsa)
- alas2.S (5'-aminolevulinate synthase 2 S homeolog): implicated via orthology, IEA based on ALAS2 (Hsa)
- clpx.S (caseinolytic mitochondrial matrix peptidase chaperone subunit X S homeolog): implicated via orthology, IEA based on CLPX (Hsa)
- fech.L (ferrochelatase L homeolog): implicated via orthology, IEA based on FECH (Hsa)

Disease: erythropoietic protoporphyria
An acute porphyria characterized by a deficiency in the enzyme ferrochelatase, leading to abnormally high levels of protoporphyrin in the tissue.
Identifier: DOID:13270
Synonyms: EPP; erythrohepatic protoporphyria; erythropoietic protoporphyrias; Ferrochelatase Deficiencies; Ferrochelatase Deficiency; Heme Synthetase Deficiencies
Parent terms: is a acute porphyria; is a Hepatic Porphyrias
